striated muscle myosin thick filament assembly (GO:0071688)
Caenorhabditis elegans, WormEnrichr library GO Biological Process AutoRIF Predicted zscore

Set type: genes predicted for the term from their co-expression with genes already linked to it

Genes (200):
AC3.5, ace-2, acs-5, act-1, act-5, acy-3, adt-2, alh-3, alh-6, alp-1, ampd-1, asb-2, atn-1, B0303.11, bar-1, bcf-1, bli-3, C05D12.3, C14H10.3, C18B2.5, C23H3.2, catp-7, ceh-18, cfh-1, clik-2,
col-166, cor-1, cpna-1, cpna-2, csq-1, ctsa-2, ctsa-3.1, dapk-1, deb-1, dec-7, dhcr-24, dig-1, dlk-1, dnbp-1, dpf-1, dpyd-1, dsc-4, eat-17, eat-6, egl-15, egl-19, egl-8, emb-9, eps-8, F07A11.4,
F09B12.3, F13D2.1, F21C10.7, F22E12.1, F35A5.1, F35H10.10, F36G3.1, F53B3.6, F54D1.6, F55H12.3, fbl-1, fbxl-4, fig-1, fln-2, fozi-1, gas-1, gei-1, gfi-1, glt-1, gon-1, got-1.2, gtl-1, gyg-1, H14N18.4, H43E16.1,
haf-4, haf-9, him-4, hir-1, hpo-34, hrg-11.3, hum-5, hum-6, ifa-1, ifb-1, ifb-2, ifc-2, ifd-1, ifo-1, ifp-1, irg-7, itr-1, itx-1, jph-1, K02F3.2, K09A9.6, kcc-1, kcc-2, ketn-1, kin-2,
klp-4, let-2, let-805, lev-11, lrp-1, mans-2, maph-1.1, mbl-1, mca-2, mca-3, mct-3, mct-4, mlc-1, mrp-1, mua-3, mua-6, mup-2, mup-4, myo-1, myo-2, myo-3, myrf-1, ncx-1, ncx-2, nep-17,
nep-2, nep-22, nhl-1, nhx-8, nkb-3, nra-4, oac-46, pat-12, pat-2, pcp-3, pept-1, pes-7, pgp-10, pgp-3, plc-1, pqn-22, pqn-35, prdh-1, ptc-3, ptr-14, ptr-21, pxn-1, R07E3.1, R09H10.5, rig-6,
rskn-2, saeg-1, sdha-1, smp-2, snf-3, sorb-1, srap-1, T04F3.1, T12D8.9, T16G12.1, T19D12.1, T21B6.3, T23E7.2, T23F2.2, tax-6, tep-1, tmem-24, tnt-2, trak-1, tric-1B.1, twk-8, tyr-1, tyr-6, ucr-2.2, unc-15,
unc-22, unc-52, unc-54, unc-68, unc-82, unc-89, vab-10, vab-19, vha-11, vha-12, vha-15, vha-20, vha-5, vha-6, W05F2.4, wdr-62, xdh-1, Y102A11A.3, Y16B4A.2, Y43F8B.1, Y45F10B.13, Y54F10AM.8, ZK121.2, ZK1321.4, zyx-1
